# Medullomyoblastoma

Organism: Homo sapiens
Source: DisGeNET, curated associations
Class: Neoplastic Process

Associated genes (43):
- MYC (MYC proto-oncogene, bHLH transcription factor): score 0.32; CTD; 1 papers
- OTX2 (orthodenticle homeobox 2): score 0.31; CTD; 1 papers
- APC (APC regulator of Wnt signaling pathway): score 0.30; CTD; 1 papers
- ATOH1 (atonal bHLH transcription factor 1): score 0.30; CTD; 1 papers
- BRCA2 (BRCA2 DNA repair associated): score 0.30; CTD; 0 papers
- CCNE1 (cyclin E1): score 0.30; CTD; 1 papers
- CDK6 (cyclin dependent kinase 6): score 0.30; CTD; 2 papers
- CTNNB1 (catenin beta 1): score 0.30; CTD; 0 papers
- DNMT1 (DNA methyltransferase 1): score 0.30; CTD; 1 papers
- ERBB2 (erb-b2 receptor tyrosine kinase 2): score 0.30; CTD; 1 papers
- ESR2 (estrogen receptor 2): score 0.30; CTD; 1 papers
- FLI1 (Fli-1 proto-oncogene, ETS transcription factor): score 0.30; CTD; 1 papers
- HIC1 (HIC ZBTB transcriptional repressor 1): score 0.30; CTD; 1 papers
- MPL (MPL proto-oncogene, thrombopoietin receptor): score 0.30; CTD; 1 papers
- MYCL (MYCL proto-oncogene, bHLH transcription factor): score 0.30; CTD; 1 papers
- MYCN (MYCN proto-oncogene, bHLH transcription factor): score 0.30; CTD; 1 papers
- PDGFRA (platelet derived growth factor receptor alpha): score 0.30; CTD; 1 papers
- PIK3CG (phosphatidylinositol-4,5-bisphosphate 3-kinase catalytic subunit gamma): score 0.30; CTD; 1 papers
- PTCH1 (patched 1): score 0.30; CTD; 3 papers
- BRD2 (bromodomain containing 2): score 0.30; CTD; 1 papers
- S100A4 (S100 calcium binding protein A4): score 0.30; CTD; 1 papers
- S100A6 (S100 calcium binding protein A6): score 0.30; CTD; 1 papers
- S100A10 (S100 calcium binding protein A10): score 0.30; CTD; 1 papers
- SCG5 (secretogranin V): score 0.30; CTD; 1 papers
- SKP2 (S-phase kinase associated protein 2): score 0.30; CTD; 1 papers
- STAT3 (signal transducer and activator of transcription 3): score 0.30; CTD; 1 papers
- VAV1 (vav guanine nucleotide exchange factor 1): score 0.30; CTD; 1 papers
- KAT6A (lysine acetyltransferase 6A): score 0.30; CTD; 1 papers
- BRD3 (bromodomain containing 3): score 0.30; CTD; 1 papers
- PTCH2 (patched 2): score 0.30; CTD; 0 papers
- IRS2 (insulin receptor substrate 2): score 0.30; CTD; 1 papers
- SCML2 (Scm polycomb group protein like 2): score 0.30; CTD; 1 papers
- RASSF1 (Ras association domain family member 1): score 0.30; CTD; 1 papers
- KDM4B (lysine demethylase 4B): score 0.30; CTD; 1 papers
- KDM4C (lysine demethylase 4C): score 0.30; CTD; 1 papers
- BRD4 (bromodomain containing 4): score 0.30; CTD; 1 papers
- PRAME (PRAME nuclear receptor transcriptional regulator): score 0.30; CTD; 1 papers
- SUFU (SUFU negative regulator of hedgehog signaling): score 0.30; CTD; 0 papers
- EHMT1 (euchromatic histone lysine methyltransferase 1): score 0.30; CTD; 1 papers
- L3MBTL2 (L3MBTL histone methyl-lysine binding protein 2): score 0.30; CTD; 1 papers
- L3MBTL3 (L3MBTL histone methyl-lysine binding protein 3): score 0.30; CTD; 1 papers
- STRADA (STE20 related adaptor alpha): score 0.30; CTD; 1 papers
- SMYD4 (SET and MYND domain containing 4): score 0.30; CTD; 1 papers

UMLS: C0205833
